Organism: Homo sapiens
Source: Harmonizome dataset GO Biological Process Annotations 2015
Set type: biological process

Genes (95):
ABI3BP, ALOX15, APOA1, ARHGEF7, ARL2, ARPC2, BRAF, C1QBP, CALR, CARMIL1, CCDC80, CCL21, CCL25, CCL28, CCN1, CCR7, CD36, CDC42, CDH13, CDK6, CIB1, COL16A1, COL26A1, COL8A1, CRIPTO,
CSF1, DAB2, DMP1, DMTN, ECM2, EDIL3, EGFL6, EGFLAM, EMILIN1, EMP2, EPB41L5, EPHA1, FBLN2, FGA, FGB, FGG, FLNA, FOXF1, GSK3B, HRG, HSD17B12, ILK, ITGA3, ITGA5, ITGA6,
ITGB1, ITGB1BP1, JAK2, KDR, LIMS1, MYADM, MYOC, NDNF, NET1, NID1, NINJ1, NPNT, OLFM4, PLEKHA2, PPM1F, PREX1, PRKCE, PRKCZ, PTK2B, PTPRJ, RAC1, RAC3, RELL2, ROCK1, RREB1,
RSU1, S100A10, SDC4, SFRP1, SMAD3, SMOC1, SMOC2, SPOCK2, SPP1, TEK, THBS1, TRIOBP, TSC1, UTRN, VEGFA, VEGFC, VIT, VTN, VWC2, WNT4

Gene set: positive regulation of cell-substrate adhesion
Any process that increases the frequency, rate or extent of cell-substrate adhesion. Cell-substrate adhesion is the attachment of a cell to the underlying substrate via adhesion molecules. (Gene Ontology, GO_0010811)
Link: http://amigo.geneontology.org/amigo/term/GO:0010811
